microRNA set: NONHSAG020714
Species: Homo sapiens
Database: miEAA, NPInter precursor

microRNAs (4):
hsa-mir-150, hsa-mir-196a-2, hsa-mir-24-1, hsa-mir-320a
